GO0036006 cellular response to macrophage colony stimulating factor stimulus
Homo sapiens, miEAA, miRWalk GO mature

microRNAs (6):
- hsa-miR-17-5p
- hsa-miR-192-5p
- hsa-miR-26a-2-3p
- hsa-miR-26a-5p
- hsa-miR-26b-5p
- hsa-miR-335-5p
